RETREG2 (Homo sapiens): relations recorded in MSigDB transcription factor motif sets

RETREG2 has its expression controlled by ARNT; E4F1; ELF1; FOXA1; FOXC1; FOXF2; FOXJ1; FOXO4; GABPB1; MAZ; MYC; NRF1; SREBF1.